# plasma membrane (part 1 of 3)

Organism: Escherichia coli K-12
Source: Gene Ontology annotations
Aspect: cellular component
Evidence codes: EXP inferred from experiment; HDA high-throughput direct assay; IBA biological aspect of ancestor; IDA direct assay; IEA electronic annotation; IEP expression pattern; IMP mutant phenotype; ISM sequence model; ISO sequence orthology; ISS sequence or structural similarity; NAS non-traceable author statement; RCA reviewed computational analysis; TAS traceable author statement

The membrane surrounding a cell that separates the cell from its external environment. It consists of a phospholipid bilayer and associated proteins.

Genes annotated directly (1011):
- aaeB: is active in, IBA | located in, IDA PMID:15919996; IEA
- aas: located in, IDA PMID:17309111; IEA
- abgT: is active in, IBA | located in, IDA PMID:15919996; IEA
- abrB: is active in, IBA | located in, IDA PMID:15919996; IEA
- acrA (multidrug efflux pump membrane fusion lipoprotein AcrA): is active in, IBA | located in, EXP PMID:15228545; EXP PMID:16079137; IEA
- acrB: is active in, IBA | located in, IDA PMID:12374972; EXP PMID:15228545; IDA PMID:15919996; EXP PMID:16079137; 3 more
- acrD: is active in, IBA | located in, IDA PMID:15919996; IEA; ISS PMID:7889326
- acrF: is active in, IBA | located in, IEA; RCA PMID:15919996
- acrZ: located in, IDA PMID:21778229; EXP PMID:28355133; IEA
- actP: is active in, IBA | located in, IDA PMID:15919996; IDA PMID:16079137; IDA PMID:17309111; IEA
- adeP: is active in, IBA | located in, IDA PMID:15919996; IDA PMID:17309111; IEA; RCA PMID:8165228
- adeQ: is active in, IBA | located in, IDA PMID:15919996; IEA
- adiC: is active in, IBA | located in, IDA PMID:15919996; IDA PMID:17099215; IEA; ISM PMID:12867448
- aer: is active in, IBA | located in, IDA PMID:15919996; IDA PMID:17309111; IEA
- agaC: is active in, IBA | located in, IDA PMID:15919996; IEA
- agaD: is active in, IBA | located in, IDA PMID:15919996; IEA
- alaE: located in, IDA PMID:15919996; IDA PMID:21531828; IEA; RCA PMID:21531828
- allW: is active in, IBA | located in, IDA PMID:15919996; IEA
- alsA: is active in, IBA | located in, IDA PMID:17309111; IEA
- alsC: is active in, IBA | located in, IDA PMID:15919996; IEA; ISM PMID:9401019
- alx: is active in, IBA | located in, IDA PMID:15919996; IEA
- ampE: is active in, IBA | located in, IDA PMID:15919996; IDA PMID:2607970; IDA PMID:2691840; IEA; 2 more
- ampG: located in, EXP PMID:15728916; IDA PMID:15919996; IEA
- amtB: is active in, IBA | located in, EXP PMID:11847102; EXP PMID:12023896; EXP PMID:15361618; EXP PMID:15563598; 2 more
- ansP: is active in, IBA | located in, IDA PMID:15919996; IEA
- appB: is active in, IBA | located in, IDA PMID:15919996; IDA PMID:8626304; IEA; ISM PMID:1658595
- appC: is active in, IBA | located in, IDA PMID:15919996; IDA PMID:17309111; IDA PMID:8626304; IEA; 1 more
- appX (cytochrome bd-II accessory subunit AppX): located in, IEA; RCA PMID:27510400
- aqpZ (water channel AqpZ): is active in, IBA | located in, IDA PMID:10518952; IDA PMID:15919996; IEA; ISM PMID:10518952
- araE: located in, IDA PMID:15919996; EXP PMID:2836407; IDA PMID:7030324; IEA
- araG: is active in, IBA | located in, IDA PMID:2445995; IEA
- araH: is active in, IBA | located in, IDA PMID:15919996; IDA PMID:2445995; IEA
- araJ: is active in, IBA | located in, IDA PMID:15919996; IEA
- arcB (sensor histidine kinase ArcB): is active in, IBA | located in, IDA PMID:15919996; IDA PMID:2201868; IEA; ISM PMID:2201868
- argO: is active in, IBA | located in, IDA PMID:15919996; EXP PMID:27645388; IEA; ISM PMID:10322417
- arnC: is active in, IBA | located in, IDA PMID:15919996; IEA
- arnE: is active in, IBA | located in, IDA PMID:15919996; IEA
- arnF: is active in, IBA | located in, IDA PMID:15919996; IEA
- arnT: is active in, IBA | located in, IDA PMID:15919996; IEA
- aroP: is active in, IBA | located in, IDA PMID:15919996; EXP PMID:3015892; IDA PMID:9150230; IEA
- arsB: is active in, IBA | located in, IDA PMID:15919996; IEA
- artM: is active in, IBA | located in, IDA PMID:15919996; IEA; ISM PMID:8801422
- artP: is active in, IBA | located in, IDA PMID:15911532; IDA PMID:17309111; IEA
- artQ: is active in, IBA | located in, IDA PMID:15919996; IEA; ISM PMID:8801422
- ascF: is active in, IBA | located in, IDA PMID:15919996; IEA
- asmA: is active in, IBA | located in, IDA PMID:8866482; IEA; RCA PMID:27510400
- atoE: is active in, IBA | located in, IDA PMID:15919996; IEA
- atoS: is active in, IBA | located in, IDA PMID:10153782; IDA PMID:15919996; EXP PMID:16153782; IEA
- atpA: located in, NAS PMID:10358096; IEA
- atpB: is active in, IBA | located in, IDA PMID:10358096; NAS PMID:10358096; IDA PMID:9632682; IDA PMID:9632683; 1 more
- atpC: located in, NAS PMID:10358096; IEA
- atpD: located in, NAS PMID:10358096; IEA
- atpE: located in, NAS PMID:10358096; IEA
- atpF: located in, NAS PMID:10358096; IEA; RCA PMID:27510400
- atpG: located in, NAS PMID:10358096; IEA
- atpH: located in, NAS PMID:10358096; IEA
- atpI (ATP synthase accessory factor AtpI): located in, IDA PMID:15919996; IDA PMID:1835698; IEA
- azuC: located in, IDA PMID:21778229; IEA
- bacA: is active in, IBA | located in, IDA PMID:15919996; IDA PMID:26560897; IEA; ISM PMID:24855653
- baeS: is active in, IBA | located in, IDA PMID:15919996; IEA; ISM PMID:8282725
- barA: is active in, IBA | located in, IDA PMID:15919996; IEA; ISM PMID:11022030; ISM PMID:1574005
- basS: is active in, IBA | located in, IDA PMID:15919996; IDA PMID:17309111; IEA; ISM PMID:8282725
- bcr: is active in, IBA | located in, IDA PMID:15919996; IEA; ISM PMID:8440470
- bcsA: is active in, IBA | located in, IDA PMID:15919996; IEA
- bcsB: is active in, IBA | located in, IDA PMID:15919996; IEA
- bcsG: located in, IDA PMID:15919996; IEA
- betT: is active in, IBA | located in, IDA PMID:15919996; IEA; ISM PMID:1956285
- bglF: is active in, IBA | located in, IDA PMID:15919996; IEA
- bioP: located in, IDA PMID:15919996; IEA
- brnQ: is active in, IBA | located in, IDA PMID:15919996; IDA PMID:374366; IEA
- btsS: is active in, IBA | located in, IDA PMID:15919996; IEA; ISM PMID:22685278
- btsT: is active in, IBA | located in, IDA PMID:15919996; IDA PMID:17309111; IDA PMID:22685278; IEA; 1 more
- btuC: is active in, IBA | located in, IDA PMID:15919996; IDA PMID:3528128; IEA
- cadB: is active in, IBA | located in, IDA PMID:15919996; IEA; ISM PMID:1556085; ISM PMID:16877381
- cadC: located in, EXP PMID:24946151; IDA PMID:7830562; IEA
- caiT: is active in, IBA | located in, IDA PMID:12163501; IDA PMID:15919996; EXP PMID:20357772; EXP PMID:20829798; 1 more
- cbrB: located in, IDA PMID:15919996; IEA
- ccmB: is active in, IBA | located in, IDA PMID:15919996; IEA
- ccmC: is active in, IBA | located in, IDA PMID:15919996; IEA; ISM PMID:10998170
- ccmD: located in, IEA; ISM PMID:18326572
- ccmF: is active in, IBA | located in, IDA PMID:15919996; IDA PMID:19629033; NAS PMID:19629033; IEA; 2 more
- ccmG: located in, IEA; RCA PMID:27510400
- ccmH (holocytochrome c synthase CcmH component): is active in, IBA | located in, IDA PMID:15919996; NAS PMID:19629033; IEA
- ccp: located in, IEA; RCA PMID:27510400
- cdgI: is active in, IBA | located in, IDA PMID:15919996; IEA
- cdh (CDP-diacylglycerol diphosphatase): located in, IDA PMID:17309111; IEA; RCA PMID:27510400
- cdsA: is active in, IBA | located in, IDA PMID:15919996; IDA PMID:30751; IEA
- chaA: is active in, IBA | located in, IDA PMID:15919996; IEA; ISM PMID:8496184
- chbC: is active in, IBA | located in, IDA PMID:15919996; IEA; RCA PMID:2092358
- CheA(L): located in, IDA PMID:334749
- cheB: located in, IDA PMID:15916610; IDA PMID:334749
- cheR: located in, IDA PMID:15916610; IDA PMID:18931127; IDA PMID:334749
- cheW: located in, IDA PMID:15916610; IDA PMID:18931127
- cheZ: located in, IDA PMID:18931127; IDA PMID:334749
- clcA: is active in, IBA | located in, IDA PMID:17309111; IEA; ISM PMID:10539975; ISM PMID:15919996
- clcB: is active in, IBA | located in, IEA; ISM PMID:15919996
- clsA: located in, EXP PMID:1663113; IEA
- cmtA: located in, IDA PMID:15919996; IEA; RCA PMID:8353127
- cobS (cobalamin 5'-phosphate synthase): is active in, IBA | located in, IDA PMID:15919996; IEA
- codB: is active in, IBA | located in, IDA PMID:15919996; IDA PMID:17309111; IEA; RCA PMID:1640834
- copA: located in, IDA PMID:12351646; IDA PMID:15919996; IDA PMID:17309111; ISM PMID:10639434
- corA: located in, EXP PMID:15919996; IEA; RCA PMID:8314774
- cpxA: is active in, IBA | located in, IDA PMID:15919996; IDA PMID:17309111; IDA PMID:20081027; EXP PMID:25207645; 2 more
- crcB: is active in, IBA | located in, IDA PMID:15919996; IDA PMID:16429150; IEA
- creC: located in, IDA PMID:15919996; IDA PMID:2228961; IEA
- creD: is active in, IBA | located in, IDA PMID:15919996; IEA
- csrD: is active in, IBA | located in, IDA PMID:15919996; IEA
- cstA (pyruvate transporter CstA): is active in, IBA | located in, IDA PMID:17309111; IEA; ISM PMID:15919996
- cusA: is active in, IBA | located in, IDA PMID:15919996; IEA
- cusS: is active in, IBA | located in, IDA PMID:15919996; IEA; ISM PMID:24948475
- cvpA: is active in, IBA | located in, IDA PMID:15919996; IEA
- cvrA: located in, IDA PMID:11700351; IDA PMID:15919996; IEA; ISM PMID:11700351
- cybB (superoxide oxidase): is active in, IBA | located in, IDA PMID:15919996; IDA PMID:29915379; IDA PMID:3510204; EXP PMID:6097799; 1 more
- cycA (D-serine/alanine/glycine:H(+)symporter): is active in, IBA | located in, IDA PMID:15919996; IDA PMID:17309111; IEA; ISM PMID:15221223
- cydA (cytochrome bd-I subunit 1): is active in, IBA | located in, IDA PMID:17309111; IDA PMID:3013298; IDA PMID:6376497; IEA; 2 more
- cydB: is active in, IBA | located in, IDA PMID:17309111; IEA; ISM PMID:10076013; RCA PMID:15919996
- cydC: is active in, IBA | located in, IDA PMID:15470119; EXP PMID:15919996; IEA
- cydD: located in, IDA PMID:15470119; IDA PMID:15919996; IDA PMID:17309111; IEA
- cydH: located in, IEA; RCA PMID:27510400
- cydX: located in, IDA PMID:21778229; IEA; ISM PMID:24681096
- cynX: is active in, IBA | located in, IDA PMID:15919996; IEA
- cyoA: located in, IDA PMID:11017202; IDA PMID:15919996; IDA PMID:17309111; IDA PMID:2162836; 2 more
- cyoB: is active in, IBA | located in, IDA PMID:11017202; IDA PMID:15919996; IDA PMID:17309111; IDA PMID:2162836; 2 more
- cyoC: is active in, IBA | located in, IDA PMID:11017202; IDA PMID:15919996; IDA PMID:17309111; IEA
- cyoD: is active in, IBA | located in, IDA PMID:11017202; IDA PMID:15919996; IDA PMID:17309111; IEA; 1 more
- cyoE: is active in, IBA | located in, IDA PMID:15919996; IDA PMID:8253713; IEA
- cysQ: located in, EXP PMID:15911532; IEA
- cysU: is active in, IBA | located in, IDA PMID:15919996; IEA; RCA PMID:2188958
- cysW (sulfate/thiosulfate ABC transporter inner membrane subunit CysW): is active in, IBA | located in, IDA PMID:15919996; IEA; RCA PMID:2188958
- cysZ: is active in, IBA | located in, IDA PMID:15919996; IDA PMID:17309111; IDA PMID:24657232; IEA
- cyuP: is active in, IBA | located in, IDA PMID:15919996; IEA
- dacA: located in, IDA PMID:7024823; IEA
- dacB: located in, IDA PMID:3042758
- dacC: located in, IDA PMID:7024823; IEA
- dadA: is active in, IBA | located in, IDA PMID:13292; IDA PMID:6133564; IEA
- damX: located in, IEA; RCA PMID:27510400
- dauA: is active in, IBA | located in, IDA PMID:15919996; EXP PMID:23278959; IEA
- dctA: is active in, IBA | located in, IDA PMID:1092298; IDA PMID:15919996; IDA PMID:17309111; IDA PMID:357845; 1 more
- dcuA: is active in, IBA | located in, EXP PMID:15919996; IDA PMID:17309111; EXP PMID:9733683; IEA; 1 more
- dcuB: is active in, IBA | located in, IDA PMID:15919996; IDA PMID:17309111; EXP PMID:21634397; IEA; 1 more
- dcuC: is active in, IBA | located in, IDA PMID:15919996; IDA PMID:17309111; IEA; ISM PMID:10525738
- dcuD: is active in, IBA | located in, IDA PMID:15919996; IEA; ISM PMID:10525738
- dcuS: located in, IDA PMID:11803016; EXP PMID:12167640; IDA PMID:15919996; IDA PMID:9973351; 2 more
- ddpB: is active in, IBA | located in, IDA PMID:15919996; IEA; ISM PMID:15919996
- ddpC: is active in, IBA | located in, IDA PMID:15919996; IEA; ISM PMID:11867724
- dedA: is active in, IBA | located in, IDA PMID:15919996; IEA
- dedD: located in, IEA; RCA PMID:27510400
- degP: located in, IDA PMID:9083020; IEA
- dgcF: is active in, IBA | located in, IDA PMID:15919996; IEA
- dgcI: is active in, IBA | located in, IDA PMID:15919996; IEA
- dgcJ: is active in, IBA | located in, IDA PMID:15919996; IEA
- dgcN: is active in, IBA | located in, IDA PMID:15919996; IEA
- dgcQ: is active in, IBA | located in, IDA PMID:15919996; IEA
- dgcT: located in, IDA PMID:15044727; IDA PMID:15919996; IEA
- dgkA: is active in, IBA | located in, IDA PMID:15919996; IDA PMID:17309111; IDA PMID:182252; IDA PMID:217867; 3 more
- dgoT: located in, IDA PMID:15919996; IDA PMID:31083648; IEA
- dinF: is active in, IBA | located in, IDA PMID:15919996; IEA
- djlA: located in, IDA PMID:17309111; EXP PMID:8809778; EXP PMID:9364917; IEA; 1 more
- djlB: located in, IEA; RCA PMID:27510400
- djlC: located in, IDA PMID:29246766; IEA; RCA PMID:27510400
- dld: located in, EXP PMID:1092688; IDA PMID:4575624; IDA PMID:4582730; IEA
- dmsA (dimethyl sulfoxide reductase subunit A): located in, IDA PMID:11929547; IEA
- dmsB: located in, IDA PMID:11929547
- dmsC: is active in, IBA | located in, IDA PMID:11929547; IDA PMID:15919996; IDA PMID:17309111; IEA; 1 more
- dnaA: is active in, IBA | located in, EXP PMID:22574163; EXP PMID:9478970; IEA
- dpiB: is active in, IBA | located in, IDA PMID:15919996; IEA; ISM PMID:19202292; RCA PMID:9701802
- dppB: is active in, IBA | located in, IDA PMID:15919996; IDA PMID:17309111; IEA; RCA PMID:7536291
- dppC: is active in, IBA | located in, IDA PMID:15919996; IEA; RCA PMID:3520334
- dppD: located in, IDA PMID:17309111; IEA
- drpB: located in, IDA PMID:15919996; IEA
- dsbB: located in, IDA PMID:8430071; IEA; ISM PMID:8430071
- dsbD (thiol-disulfide exchange protein DsbD): located in, IEA; ISM PMID:7628442
- dsdX: is active in, IBA | located in, IDA PMID:15919996; IEA; RCA PMID:7592420
- dtpA: is active in, IBA | located in, IDA PMID:15919996; IDA PMID:17158458; IDA PMID:17309111; IEA; 1 more
- dtpB: is active in, IBA | located in, IDA PMID:15919996; IEA
- dtpC: is active in, IBA | located in, IDA PMID:15919996; IEA; RCA PMID:15919996
- dtpD: is active in, IBA | located in, IDA PMID:25066136; IEA; ISM PMID:15919996
- eamA: located in, IDA PMID:10844694; IDA PMID:15919996; IEA; ISM PMID:10844694
- eamB: is active in, IBA | located in, IDA PMID:12562784; IDA PMID:15919996; IEA; ISM PMID:12562784
- elaB: is active in, IBA | located in, IDA PMID:28242719; IEA; RCA PMID:27510400
- elyC: is active in, IBA | located in, IDA PMID:15919996; IEA; RCA PMID:24391520
- emrA: is active in, IBA | located in, IDA PMID:1409590; IEA; ISM PMID:12482849
- emrB: is active in, IBA | located in, IDA PMID:15919996; IEA; ISM PMID:1409590
- emrD: is active in, IBA | located in, IDA PMID:15919996; IDA PMID:16675700; IEA; ISM PMID:8240355
- emrE: is active in, IBA | located in, EXP PMID:15044024; IDA PMID:15919996; EXP PMID:9688273; IEA; 2 more
- emrY (tripartite efflux pump membrane subunit EmrY): is active in, IBA | located in, IDA PMID:15919996; IEA; RCA PMID:8987357
- entB: located in, IDA PMID:10692387
- entF: located in, IDA PMID:10692387
- entS (enterobactin exporter EntS): is active in, IBA | located in, IDA PMID:15919996; IEA
- envC: located in, IDA PMID:17309111
- envZ: is active in, IBA | located in, EXP PMID:1323560; EXP PMID:15919996; IDA PMID:2824492; IEA
- eptA: is active in, IBA | located in, IDA PMID:15919996; EXP PMID:16079137; IEA
- eptB: is active in, IBA | located in, IDA PMID:15795227; IEA
- eptC (phosphoethanolamine transferase EptC): is active in, IBA | located in, IDA PMID:15919996; IDA PMID:17309111; IEA
- era (30S ribosomal subunit maturation GTPase Era): located in, IDA PMID:8282709; IEA | part of, IDA PMID:8282709
- essD: located in, RCA PMID:27510400
- essQ: located in, RCA PMID:27510400
- etk: is active in, IBA | located in, IDA PMID:15919996; IEA
- eutH: is active in, IBA | located in, IDA PMID:15919996; IEA
- evgS (sensor histidine kinase EvgS): is active in, IBA | located in, EXP PMID:24957621; IEA; ISM PMID:24995530
- exbB: is active in, IBA | located in, IDA PMID:15919996; IDA PMID:17309111; IDA PMID:27654919; IDA PMID:3295484; 3 more
- exbD: is active in, IBA | located in, IDA PMID:1644779; IDA PMID:17309111; IDA PMID:2670903; IDA PMID:27654919; 2 more
- exuT: located in, IDA PMID:15919996; IEA; RCA PMID:9529885
- fdnI: is active in, IBA | located in, IDA PMID:11884747; IDA PMID:15919996; IEA
- fdoG: located in, HDA PMID:32127419
- fdoI: is active in, IBA | located in, IDA PMID:15919996; IEP PMID:9852007; IEA; ISM PMID:9852007
- fecC: is active in, IBA | located in, IDA PMID:15919996; IDA PMID:2651410; IEA
- fecD: is active in, IBA | located in, IDA PMID:15919996; IDA PMID:2651410; IEA
- fecE: is active in, IBA | located in, IDA PMID:2651410; IEA
- fecR (ferric citrate regulator FecR): located in, IDA PMID:9573190; IEA
- feoB: is active in, IBA | located in, IDA PMID:15919996; IDA PMID:17309111; IDA PMID:8407793; IEA; 1 more
- fepC: is active in, IBA | located in, IDA PMID:2956250; IDA PMID:3011753; IEA
- fepD (ferric enterobactin ABC transporter membrane subunit FebD): is active in, IBA | located in, EXP PMID:1479347; IDA PMID:15919996; IEA; RCA PMID:1787794; 1 more
- fepE: is active in, IBA | located in, IDA PMID:15919996; IEA
- fepG: is active in, IBA | located in, EXP PMID:1479347; IDA PMID:15919996; IEA; RCA PMID:1787794; 1 more
- fetA (putative iron ABC exporter ATP-binding subunit FetA): is active in, IBA | located in, IDA PMID:15911532; IEA
- fetB: is active in, IBA | located in, IDA PMID:15919996; IDA PMID:24038693; IEA
- fhuB: is active in, IBA | located in, IDA PMID:15919996; IDA PMID:2549374; IEA; ISM PMID:3020380
- fhuC: is active in, IBA | located in, IDA PMID:1551849; IEA
- fhuF: located in, EXP PMID:9990318; IEA
- fieF: is active in, IBA | located in, IDA PMID:15919996; EXP PMID:16049012; EXP PMID:19749753; IEA
- flhA: is active in, IBA | located in, IDA PMID:15919996; IEA
- flhB: is active in, IBA | located in, IDA PMID:15919996; IEA
- fliF: located in, IEA; ISM PMID:26925337
- fliG: located in, IDA PMID:15911532; IDA PMID:17309111; IEA
- fliL: located in, IEA; RCA PMID:27510400
- fliP: is active in, IBA | located in, IDA PMID:15919996; IDA PMID:17309111; IEA
- fliR: is active in, IBA | located in, IDA PMID:15919996; IEA
- flk: located in, IDA PMID:29246766; IEA; RCA PMID:27510400
- focA: is active in, IBA | located in, IDA PMID:15919996; IDA PMID:17309111; IDA PMID:20041954; EXP PMID:24659605; 3 more
- focB: is active in, IBA | located in, IDA PMID:15919996; IEA; ISM PMID:9387241
- frdC: located in, IDA PMID:15919996; IDA PMID:17309111; IEA
- frdD: located in, IDA PMID:10373108; IDA PMID:15919996; IDA PMID:17309111; IEA
- frlA: is active in, IBA | located in, IDA PMID:15919996; IEA
- fruA: is active in, IBA | located in, IDA PMID:15919996; IDA PMID:17309111; IEA; RCA PMID:3076173
- frvB: is active in, IBA | located in, IDA PMID:15919996; IEA
- frwC: is active in, IBA | located in, IDA PMID:15919996; IEA; ISM PMID:7773398
- fryC: is active in, IBA | located in, IDA PMID:15919996; IEA
- fsr (fosmidomycin efflux pump): is active in, IBA | located in, IDA PMID:15919996; IEA; ISM PMID:8917080
- ftsA: located in, EXP PMID:15752196; EXP PMID:2203741; NAS PMID:28419603; IEA
- ftsB: located in, NAS PMID:28419603; IEA
- ftsE: is active in, IBA | located in, IDA PMID:10048040; NAS PMID:28419603; EXP PMID:3323846; IEA
- ftsH: is active in, IBA | located in, EXP PMID:15919996; IEA; ISM PMID:1925026
- ftsI: is active in, IBA | located in, EXP PMID:2677607; NAS PMID:28419603; EXP PMID:9614966; IEA
- ftsK: located in, EXP PMID:10922461; IDA PMID:10922461; IDA PMID:15919996; EXP PMID:25002583; 2 more
- ftsL: is active in, IBA | located in, IDA PMID:1332942; NAS PMID:28419603; IEA
- ftsN: located in, IDA PMID:17309111; NAS PMID:28419603; IDA PMID:8509333; IDA PMID:8631709; 1 more
- ftsQ: is active in, IBA | located in, IDA PMID:2007547; IMP PMID:2007547; IDA PMID:2546918; NAS PMID:28419603; 1 more
- ftsW: is active in, IBA | located in, EXP PMID:11807049; EXP PMID:12423747; IDA PMID:15919996; IDA PMID:21386816; 4 more
- ftsX (cell division protein FtsX): located in, IDA PMID:10048040; IDA PMID:15919996; IDA PMID:17309111; NAS PMID:28419603; 1 more
- ftsY: is active in, IBA | located in, EXP PMID:11353766; EXP PMID:17726013; EXP PMID:18281057; EXP PMID:19414018; 5 more
- ftsZ: located in, NAS PMID:28419603
- fucP: is active in, IBA | located in, IDA PMID:15919996; EXP PMID:20877283; IEA
- fxsA: is active in, IBA | located in, IDA PMID:15919996; IEA
- gabP: is active in, IBA | located in, EXP PMID:11311234; IDA PMID:15919996; EXP PMID:9806886; IEA
- gadC: is active in, IBA | located in, IDA PMID:15919996; IDA PMID:17309111; EXP PMID:22407317; IEA
- galP: located in, IDA PMID:15919996; IDA PMID:6300086; IEA
- garP: located in, IEA; ISM PMID:15919996
- gdx: is active in, IBA | located in, EXP PMID:14728684; IDA PMID:15919996; IEA
- gfcA: located in, IDA PMID:15919996; IEA; RCA PMID:27510400
- ghxP: is active in, IBA | located in, IDA PMID:15919996; IDA PMID:17309111; IEA; RCA PMID:15044727
- ghxQ: is active in, IBA | located in, IDA PMID:15919996; IEA; ISM PMID:24214977
- glcA: is active in, IBA | located in, IDA PMID:15919996; IEA; RCA PMID:11283302
- glcD: located in, EXP PMID:2689218; IEA
- glcE: located in, EXP PMID:2689218; IEA
- glcF: is active in, IBA | located in, EXP PMID:2689218; IDA PMID:8606183; IEA
- glnP: is active in, IBA | located in, IDA PMID:15919996; IDA PMID:17309111; IEA
- glnQ: is active in, IBA | located in, IDA PMID:16079137; IEA
- glpC (anaerobic glycerol-3-phosphate dehydrogenase subunit C): is active in, IBA | located in, IDA PMID:15911532; IDA PMID:17309111; IDA PMID:7576488; IEA
- glpD: located in, IDA PMID:340460
- glpF: is active in, IBA | located in, EXP PMID:11039922; EXP PMID:11964478; IDA PMID:15919996; IDA PMID:17309111; 2 more
- glpG: located in, IDA PMID:16216077; IDA PMID:17309111; IDA PMID:8955387; IEA; 3 more
- glpT: is active in, IBA | located in, IDA PMID:15919996; IDA PMID:17309111; IEA; RCA PMID:3329281
- glrK: located in, IEA; RCA PMID:15919996; ISM PMID:27371359
- gltJ: is active in, IBA | located in, IDA PMID:15919996; IEA
- gltK: is active in, IBA | located in, IDA PMID:15919996; IEA
- gltP (glutamate/aspartate : H(+) symporter GltP): is active in, IBA | located in, IDA PMID:15919996; IDA PMID:1971622; EXP PMID:2537813; EXP PMID:28025687; 1 more
- gltS: is active in, IBA | located in, IDA PMID:15919996; EXP PMID:17269795; EXP PMID:17662058; IDA PMID:2254324; 2 more
- glvB: located in, IEA; RCA PMID:27510400
- glvC: is active in, IBA | located in, IDA PMID:15919996; IEA
- GndA: located in, IEA; ISM PMID:29039649
- gntP: is active in, IBA | located in, IDA PMID:15919996; IEA
- gntT: is active in, IBA | located in, IDA PMID:15919996; IEA
- gntU: is active in, IBA | located in, IDA PMID:15919996; IEA
- gsiA (glutathione ABC transporter ATP binding subunit GsiA): is active in, IBA | located in, IDA PMID:17309111; IEA; ISM PMID:16109926
- gsiC: is active in, IBA | located in, IDA PMID:15919996; IDA PMID:17309111; IEA; ISM PMID:16109926
- gsiD: is active in, IBA | located in, IDA PMID:15919996; IEA; ISM PMID:16109926
- gspA: located in, IEA; RCA PMID:27510400
- gspC: located in, IEA; RCA PMID:27510400
- gspE: is active in, IBA | located in, ISS; IEA
- gspF: is active in, IBA | located in, IDA PMID:15919996; IEA
- gspG: located in, ISS; IEA; RCA PMID:27510400
- gspH: located in, ISS; IEA; RCA PMID:27510400
- gspI: located in, ISS; IEA; RCA PMID:27510400
- gspJ: located in, ISS; IEA; RCA PMID:27510400
- gspK: located in, ISS; IEA; RCA PMID:27510400
- gspL: located in, IDA PMID:17309111; ISS; IEA; RCA PMID:27510400
- gspO: is active in, IBA | located in, IDA PMID:15919996; ISS; IEA
- gudP: located in, IDA PMID:15919996; IEA
- hcaT: is active in, IBA | located in, IDA PMID:15919996; IEA
- hda (inibitor of reinitiation of DNA replication): located in, EXP PMID:12618445; IEA
- hdeD: is active in, IBA | located in, IDA PMID:15919996; IDA PMID:17309111; IEA
- hemX: located in, IEA; RCA PMID:27510400
- hemY: located in, IEA; RCA PMID:27510400
- hflD: located in, IDA PMID:17309111; IEA
- hisM: is active in, IBA | located in, IDA PMID:15919996; IDA PMID:17309111; IEA; RCA PMID:9593292
- hisP: is active in, IBA | located in, ISS; IEA
- hisQ: is active in, IBA | located in, IDA PMID:15919996; IDA PMID:17309111; IEA; RCA PMID:9593292
- hofC: is active in, IBA | located in, IDA PMID:15919996; IEA; RCA PMID:7959070
- hofO: located in, IEA; RCA PMID:27510400
- hokA: located in, ISS; IEA; RCA PMID:27510400
- hokB: located in, IDA PMID:30108166; ISS; IEA; RCA PMID:27510400
- hokC: located in, IDA PMID:1943700; IEA; RCA PMID:27510400
- hokD: located in, ISS; IEA; RCA PMID:27510400
- hokE: located in, ISS; IEA; RCA PMID:27510400
- hprS: is active in, IBA | located in, IEA; ISM PMID:15919996
- hsrA: is active in, IBA | located in, IDA PMID:15919996; IEA
- htpX: is active in, IBA | located in, IDA PMID:15919996; IDA PMID:16076848; IDA PMID:17309111; IDA PMID:1826904; 1 more
- hyaA: located in, IEA; RCA PMID:27510400
- hyaC: is active in, IBA | located in, IDA PMID:15919996; IDA PMID:23260654; IEA; ISM PMID:2180913
- hybA: located in, ISM PMID:12940994
- hybB: is active in, IBA | located in, IDA PMID:15919996; IEA; ISM PMID:8021226
- hybO: located in, IEA; RCA PMID:27510400
- hycC: located in, IDA PMID:15919996; IEA
- hycD: is active in, IBA | located in, IDA PMID:15919996; IEA; RCA PMID:2187144
- hyfB: located in, IEA; ISM PMID:15919996; ISM PMID:9387241
- hyfC: is active in, IBA | located in, EXP PMID:9278503; IEA; ISM PMID:15919996; ISM PMID:9387241
- hyfD: located in, IEA; ISM PMID:15919996; ISM PMID:9387241
- hyfE: located in, EXP PMID:9278503; IEA; ISM PMID:15919996; ISM PMID:9387241
- hyfF: located in, IEA; ISM PMID:15919996; ISM PMID:9387241
- hypA: located in, EXP PMID:22016389; IEA
- ibsA: located in, RCA PMID:27510400
- ibsB: located in, RCA PMID:27510400
- ibsC (toxic peptide IbsC): located in, RCA PMID:27510400
- ibsD: located in, RCA PMID:27510400
- ibsE (toxic peptide IbsE): located in, RCA PMID:27510400
- idnT: is active in, IBA | located in, IDA PMID:15919996; IEA
- igaA: located in, IDA PMID:17309111; IDA PMID:29852010; IEA; RCA PMID:15919996; 1 more
- inaA: located in, HDA PMID:32127419
- kch: is active in, IBA | located in, IDA PMID:15919996; IEA
- kdgT: located in, IDA PMID:15919996; EXP PMID:6094479; IEA
- kdpA: is active in, IBA | located in, IDA PMID:15919996; EXP PMID:2849541; IDA PMID:28636601; EXP PMID:30478378; 3 more
- kdpB: is active in, IBA | located in, IDA PMID:15919996; EXP PMID:2849541; IDA PMID:28636601; EXP PMID:30478378; 3 more
- kdpC: is active in, IBA | located in, EXP PMID:2849541; IDA PMID:28636601; EXP PMID:30478378; IDA PMID:356049; 2 more
- kdpD: is active in, IBA | located in, IDA PMID:1532388; IDA PMID:17309111; IDA PMID:8223625; IEA; 2 more
- kdpF: located in, IDA PMID:28636601; EXP PMID:30478378; IEA; RCA PMID:27510400
- kefB: is active in, IBA | located in, IDA PMID:15919996; IEA

Identifier: GO:0005886
Synonyms: cell membrane; cellular membrane; cytoplasmic membrane; plasmalemma
Parent terms: is a membrane; part of cell periphery
Child terms with annotated genes: external side of plasma membrane (17); cytoplasmic side of plasma membrane (22); extrinsic component of plasma membrane (5); plasma membrane protein complex (213)
